Set: thioredoxin
Species: Homo sapiens
Database: Harmonizome dataset GeneRIF Biological Term Annotations
Set type: biological term
Association: gene-biological term associations from literature-supported statements describing functions of genes
Measurement: association by literature curation

Genes (87):
MAPK8, TGM2, PRDX3, PARK7, IFNG, ARRDC3, CXCL8, NME9, PTK2, ERP44, NXN, HMOX1, CHRNA1, CERS6, GAPDH, MSRA, COL1A1, LMAN1, SH3BGRL, MAP3K5, TNFRSF1A, SELENOK, NFKB1, S100P, VEGFA,
TXNL1, HTRA1, TXNDC8, ANXA2, TXNIP, SOD2, TRPC5, TXN2, TXN, PPARA, TMX2, CDC25C, SCO1, MMP9, PAM, ESR1, NR3C1, TIMP1, FOS, FOXO1, PDCL2, TXNRD1, HSD17B10, PDIA2, MAPK14,
CALR, EIF2AK3, ARRDC4, TP53, IL16, MTOR, S100A10, RARA, TUBB, KLF2, ITGB2, TRPC1, TXNDC12, JUN, TNF, PRDX1, SFTPD, GLRX, GLRX2, AVPR2, IL24, ERP29, CACNA1H, SUMF1, RRM1,
PDIA5, ARHGDIA, MSRB2, TXNRD2, HIF1A, TXNDC5, GPX1, CDKN1A, TXNRD3, GFER, SOCS1, NDUFA2
